Organism: Homo sapiens
Source: ChEA3 tissue library, liver
Content: genes co-expressed with the factor in samples of this tissue

Co-expressed genes (300):
RP11-515E23.1, TACSTD2, GALNT3, TGFA, WNT7B, GPRC5A, LIPH, S100A2, NCCRP1, F3, TNFRSF21, TCF3, EPHX3, CACNG6, CTB-60B18.17, ADGRF1, CST6, HS3ST1, IL2RA, CTB-60B18.15, WNT7A, FUT3, ECEL1P2, VGLL1, PLAU,
DAPK1, TSPAN15, TM4SF1, RP11-885L14.1, COX6B2, FGFBP1, SLC35F2, TSPAN14, DEPDC1B, PADI1, LRRN1, TMBIM1, NHSL3, ECEL1P1, KLK5, MAL2, ANXA3, WNT10A, CAPN1, KRT18, AC069513.1, KRT8, KLK10, ADAP1, RNF223,
NCEH1, SFTA2, RHOF, MST1R, B3GNT3, EVPL, CHST3, ZPLD1, REEP3, KRT7, DUSP4, C6orf132, OR10H1, CYSRT1, SPRR1B, KHSRPP1, GPR39, AP1S3, LRRC61, IFNWP19, ANXA11, RPTN, RP11-365P13.6, BNIP3P3, RP11-114H23.3,
XXBAC-BPG248L24.10, RNF39, LCN2, OR7E62P, GLB1L2, ZBED10P, TRIM29, SERPINB2, HHLA1, ATP13A2, PTPN20CP, CRCT1, EZR, SYT8, MACC1, KCNS1, BCL2L1, RAB19, BARX2, SMIM22, VSIG2, GSDMC, STX19, TSPAN1, FAM3C,
SFN, ADAM15, CAB39P1, SLC52A3, PRSS41, LAMB3, TTLL10, AGRN, OR1Q1, SLC28A3, CCND1, ARL14, ACTN4, CLIP4, TMEM86A, HMGA1, C1orf116, ITGA3, FOSL1, DEFB103A, MUC20P1, CTD-2105E13.6, LINC00431, FTH1, MYL12AP1,
KLK11, P2RY2, AC009237.16, MUC20, CALB1, COXFA4L3, PRSS3, SLC44A4, CDC42EP2, PRXL2B, SCN5A, CLDN4, PAK6, TGM5, IFNA8, OR1J2, BSPRY, EFNA3, SAPCD2, KRT8P25, PTK6, ADORA2B, KRT19, ST6GALNAC1, DEFB103B,
CDCA5, ITPR3, KCNE4, PSMD10P2, CDCP1, ADAM21P1, PLEKHB2, ILDR1, RP1-128O3.6, ARB2BP, CMTM7, TMPRSS4, RPS6KA4, TBX6, ATP2C2, TMSB4XP4, JUP, OR1J4, GPR87, OR7E96P, VSIG1, CTB-60B18.6, RAB25, FGF19, PIP5KL1,
OR4C6, C19orf33, KDF1, KRABD1, RP11-726G23.11, OSBPL3, SGPP2, CICP19, CTB-60B18.10, INAVA, RNF225, GHITM, ENOPH1, ACTG1P12, CDC50B, GPRIN2, RP11-10E6.1, EPHA2, ST14, C12orf75, IFNWP2, SLC2A6, CDH3, PDE4C, IL20RA,
AQP5, HLA-K, MKRN2OS, TMEM51, PKP3, SPINT2, ARSH, WTAPP1, FERMT1, MAPK13, C2orf15, ITGB4, KLK13, PGLYRP3, EPHX4, YWHAZP6, DDR1, PLEKHN1, AC009237.17, AC009238.7, VILL, HS3ST5, KRT8P11, GJB3, GIPC1,
LAD1, MUC4, UBE2H, EHF, ID1, SPRR3, PTTG1IP, NTN4, KRT18P16, OTOP3, DOK7, LRRK1, BAIAP2L1, KRT8P23, GJB4, GAPDHP24, SPRR2A, ARHGEF16, CD2AP, PRSS1, C12orf56, AP1M2, DHRS9, UPK3B, ECT2,
AL590763.16, SDCBP2, PRSS22, ACTG1P11, ACTG1P2, RPL13AP20, BCL9L, RPL17P44, ENO1, CFL1, SLC16A5, FAM3D, GALNT12, GRIN1, CAMK2G, TRAV18, CEACAM18, FAM3C2P, EGLN3, GSTP1, CEACAMP5, ITGA6, C7orf57, KRT18P32, KRT18P39,
SYPL1, KRT8P3, KRT8P1, CYSTM1, RPL39L, PPP1R36, KRT18P13, CTA-242H14.1, RNASET2, ERN2, AL513122.2, ELOVL1, MYH16, CYB561, OR7E99P, RP11-516A11.1, MMP1, RASAL1, KRT8P17, SFT2D1, NECTIN1, CLSTN1, FAM86B2, KRT8P45, TM4SF4

Transcription factor: ZNF114 (zinc finger protein 114)
